Organism: Xenopus tropicalis
Source: Alliance of Genome Resources disease annotations
Evidence codes: IEA electronic annotation

Associated genes (1):
- cfap300 (cilia and flagella associated protein 300): implicated via orthology, IEA based on CFAP300 (Hsa)

Disease: primary ciliary dyskinesia 38
A primary ciliary dyskinesia characterized by significant loss of both the inner and outer dynein arms, chronic airway disease, recurrent sinopulmonary infections, and laterality defects in about half of patients that has material basis in homozygous or compound heterozygous mutation in the CFAP300 gene on chromosome 11q22.1.
Identifier: DOID:0111852
Synonyms: CFAP300-RELATED CONDITION; CILD38; primary ciliary dyskinesia 38 with or without situs inversus
Parent terms: is a autosomal recessive disease; is a primary ciliary dyskinesia
